Organism: Homo sapiens
Source: Harmonizome dataset GO Biological Process Annotations
Set type: biological process
Association: gene-biological process associations from curated gene annotations
Measurement: association by literature curation

Genes (34):
- HOXD11 (homeobox D11)
- LNPK (lunapark, ER junction formation factor)
- MSX1 (msh homeobox 1)
- OSR1 (odd-skipped related transcription factor 1)
- WNT7A (Wnt family member 7A)
- IFT122 (intraflagellar transport 122)
- WNT9A (Wnt family member 9A)
- HOXA11 (homeobox A11)
- TBX5 (T-box transcription factor 5)
- SHH (sonic hedgehog signaling molecule)
- LRP6 (LDL receptor related protein 6)
- HOXA13 (homeobox A13)
- TFAP2A (transcription factor AP-2 alpha)
- TBX3 (T-box transcription factor 3)
- ALX4 (ALX homeobox 4)
- WNT3 (Wnt family member 3)
- RPGRIP1L (RPGRIP1 like)
- ALX3 (ALX homeobox 3)
- ZNF358 (zinc finger protein 358)
- HOXD9 (homeobox D9)
- ALDH1A2 (aldehyde dehydrogenase 1 family member A2)
- RUNX2 (RUNX family transcription factor 2)
- HOXA9 (homeobox A9)
- OSR2 (odd-skipped related transciption factor 2)
- MECOM (MDS1 and EVI1 complex locus)
- RDH10 (retinol dehydrogenase 10)
- MSX2 (msh homeobox 2)
- CRABP2 (cellular retinoic acid binding protein 2)
- TWIST1 (twist family bHLH transcription factor 1)
- RSPO2 (R-spondin 2)
- CTNNB1 (catenin beta 1)
- NIPBL (NIPBL cohesin loading factor)
- SHOX2 (SHOX homeobox 2)
- EN1 (engrailed homeobox 1)

Gene set: embryonic forelimb morphogenesis
The process, occurring in the embryo, by which the anatomical structures of the forelimb are generated and organized. The forelimbs are the front limbs of an animal, e.g. the arms of a human. (Gene Ontology, GO_0035115)
Link: http://amigo.geneontology.org/amigo/term/GO:0035115
